# glycerophospholipid metabolic process (GO:0006650)

Organism: Drosophila melanogaster
Source: FlyEnrichr library GO Biological Process 2018
Set type: genes annotated to a Gene Ontology biological process

Genes (14):
CG11619, CG18135, CG2818, CG3942, CG9394, CLS, eas, norpA, rdgB, ry, Sac1, Seipin, sws, Vap33
